abnormal pancreatic islet size
Mus musculus, Mouse Genome Informatics, Mammalian Phenotype annotations of single-gene genotypes

anomaly in the size of the clusters of hormone-producing cells that are scattered throughout the pancreas

Identifier: MP:0009170
Synonyms: abnormal islands of Langerhans size; abnormal islet cell size; abnormal islet of Langerhans size
Parent terms: is a abnormal pancreatic islet morphology
Child terms with annotated genes: enlarged pancreatic islets (49); small pancreatic islets (43)

Genes whose perturbation gives this phenotype (1):
- Pdx1 (pancreatic and duodenal homeobox 1): Pdx1<tm1Cvw>/Pdx1<+> PMID:20811152

Further genes annotated to more specific terms (88):
- Pdpk1 (3-phosphoinositide dependent protein kinase 1)
- Mnx1 (motor neuron and pancreas homeobox 1)
- Rps6kb1 (ribosomal protein S6 kinase B1)
- Rims2 (regulating synaptic membrane exocytosis 2)
- Clock (clock circadian regulator)
- Top3b (topoisomerase (DNA) III beta)
- Tlr2 (toll-like receptor 2)
- Myd88 (myeloid differentiation primary response gene 88)
- Lep (leptin)
- Sox9 (SRY (sex determining region Y)-box 9)
- Sh2b1 (SH2B adaptor protein 1)
- Pik3cb (phosphatidylinositol-4,5-bisphosphate 3-kinase catalytic subunit beta)
- Scg5 (secretogranin V)
- Prlr (prolactin receptor)
- Bad (BCL2-associated agonist of cell death)
- Ffar4 (free fatty acid receptor 4)
- Hipk3 (homeodomain interacting protein kinase 3)
- Prss3b (serine protease 3B)
- Aqp7 (aquaporin 7)
- Bmal1 (basic helix-loop-helix ARNT like 1)
- Ncoa5 (nuclear receptor coactivator 5)
- Insm1 (insulinoma-associated 1)
- Nkx6-1 (NK6 homeobox 1)
- Ctf1 (cardiotrophin 1)
- Thra (thyroid hormone receptor alpha)
- Socs7 (suppressor of cytokine signaling 7)
- Cdk4 (cyclin dependent kinase 4)
- Kmt2b (lysine (K)-specific methyltransferase 2B)
- Mpv17l (Mpv17 transgene, kidney disease mutant-like)
- Kl (klotho)
- Akt2 (Akt serine/threonine kinase 2)
- E2f1 (E2F transcription factor 1)
- Rapgef3 (Rap guanine nucleotide exchange factor (GEF) 3)
- Cpe (carboxypeptidase E)
- Gcgr (glucagon receptor)
- Lztfl1 (leucine zipper transcription factor-like 1)
- Ccdc80 (coiled-coil domain containing 80)
- Irs2 (insulin receptor substrate 2)
- Pik3r1 (phosphoinositide-3-kinase regulatory subunit 1)
- Pax2 (paired box 2)
- Fstl3 (follistatin-like 3)
- Sgpp2 (sphingosine-1-phosphate phosphatase 2)
- Brd2 (bromodomain containing 2)
- Upk1a (uroplakin 1A)
- Gdf11 (growth differentiation factor 11)
- Thbs1 (thrombospondin 1)
- Pgr (progesterone receptor)
- Eif2ak3 (eukaryotic translation initiation factor 2 alpha kinase 3)
- Hhip (Hedgehog-interacting protein)
- Pcsk2 (proprotein convertase subtilisin/kexin type 2)
- Lipe (lipase E, hormone sensitive type)
- Nmf15
- Mpg (N-methylpurine-DNA glycosylase)
- Mgmt (O-6-methylguanine-DNA methyltransferase)
- Hmga1 (high mobility group AT-hook 1)
- Tub (TUB bipartite transcription factor)
- Col1a1 (collagen, type I, alpha 1)
- Alx3 (aristaless-like homeobox 3)
- Nkx2-2 (NK2 homeobox 2)
- Atxn2 (ataxin 2)
- Slc2a4 (solute carrier family 2 (facilitated glucose transporter), member 4)
- Rbm4 (RNA binding motif protein 4)
- Ehd4 (EH-domain containing 4)
- Insl5 (insulin-like 5)
- Gm26330 (predicted gene, 26330)
- Oprm1 (opioid receptor, mu 1)
- Aldh1b1 (aldehyde dehydrogenase 1 family, member B1)
- Hnf1a (HNF1 homeobox A)
- Anxa7 (annexin A7)
- Pparg (peroxisome proliferator activated receptor gamma)
- Rasgrf1 (RAS protein-specific guanine nucleotide-releasing factor 1)
- Invs (inversin)
- Ghr (growth hormone receptor)
- Wdr13 (WD repeat domain 13)
- Gck (glucokinase)
- Agpat2 (1-acylglycerol-3-phosphate O-acyltransferase 2)
- Esr2 (estrogen receptor 2 (beta))
- Alms1 (ALMS1, centrosome and basal body associated)
- Hnf1b (HNF1 homeobox B)
- Ces1d (carboxylesterase 1D)
- Dach1 (dachshund family transcription factor 1)
- Men1 (multiple endocrine neoplasia 1)
- Rbm4b (RNA binding motif protein 4B)
- nmf356
- Lepr (leptin receptor)
- Tnk1 (tyrosine kinase, non-receptor, 1)
- Glis3 (GLIS family zinc finger 3)
- Ins2 (insulin II)
